GO term: clathrin vesicle coat
Species: Canis lupus familiaris
Database: Gene Ontology annotations
Description: A clathrin coat found on a vesicle.
Identifier: GO:0030125
Parent terms: is a clathrin coat; is a vesicle coat; part of clathrin-coated vesicle membrane
Child terms with annotated genes: clathrin coat of endocytic vesicle (7); clathrin coat of trans-Golgi network vesicle (14)
Aspect: cellular component
Evidence codes: IBA biological aspect of ancestor; IEA electronic annotation

Genes annotated directly (3):
- EPN3 (epsin 3): part of, IEA
- EPN2 (epsin 2): part of, IEA
- CLTB (clathrin light chain B): part of, IEA

Genes annotated directly: part of, IBA; IEA (7):
CLTA, CLINT1, NECAP1, A0A8I3MXM5, ENTHD1, EPN1, NECAP2

Further genes annotated to more specific terms (18):
TBC1D5 AP2A1 PHLPP2 AP2B1 CLTCL1 AP2M1 STON1 CLTC AP1S1 AFTPH LOC119868747 AP1M2 AP1G2 AP2A2 AP1S2 SYNRG CLBA1 SLC18A3
